Organism: Candida albicans SC5314
Source: Gene Ontology annotations
Aspect: biological process
Evidence codes: IBA biological aspect of ancestor; IEA electronic annotation; IMP mutant phenotype

Genes annotated directly (10):
- BUD6 (Bud6p): acts upstream of or within, IMP PMID:16820761 | involved in, IBA
- RGA2 (Rga2p): involved in, IBA
- ZDS1 (Zds1p): involved in, IBA
- CAALFM_C307770CA (uncharacterized protein): acts upstream of or within, IEA
- CDC24 (Rho family guanine nucleotide exchange factor): acts upstream of or within, IMP PMID:12582118 | involved in, IBA
- WAL1 (actin-binding protein): acts upstream of or within, IMP PMID:16215178
- RGD1 (Rgd1p): involved in, IBA
- RHO3 (Rho family GTPase): acts upstream of or within, IMP PMID:17351079
- CDC42 (Rho family GTPase): acts upstream of or within, IMP PMID:12582118 | involved in, IBA
- SEC3 (GTP-Rho binding exocyst subunit): acts upstream of or within, IMP PMID:17504812

Further genes annotated to more specific terms (20):
- CAALFM_CR01070WA (uncharacterized protein)
- SEC15 (Rab GTPase-binding exocyst subunit)
- DYN1 (dynein heavy chain)
- BUD2 (Bud2p)
- NIP100 (Nip100p)
- RSR1 (Ras family GTPase)
- BUD5 (Ras family guanine nucleotide exchange factor)
- BUD31 (U2 snRNP complex subunit)
- CAALFM_C703480WA (Arf family guanine nucleotide exchange factor)
- BNI1 (formin)
- MSB2 (Msb2p)
- HOF1 (formin-binding protein)
- MYO5 (myosin 5)
- SPA2 (Spa2p)
- CHT3 (Cht3p)
- CRZ1 (DNA-binding transcription factor)
- KIN2 (serine/threonine protein kinase)
- RAX2 (Rax2p)
- MEA1 (Mea1p)
- INT1 (Int1p)

GO term: establishment of cell polarity
The specification and formation of anisotropic intracellular organization or cell growth patterns.
Identifier: GO:0030010
Synonyms: cell polarization
Parent terms: is a establishment or maintenance of cell polarity
Child terms with annotated genes: cellular bud site selection (14); establishment of spindle orientation (3); establishment of bipolar cell polarity (3)
